Phenotype: basement membrane type IV collagen level phenotype
Species: Caenorhabditis elegans
Database: WormBase phenotype annotations
Description: Animals exhibit variations in the amount of type IV collagen in basement membranes, compared to control animals.
Identifier: WBPhenotype:0002579
Synonyms: basement membrane type IV collagen level abnormal; basement membrane type IV collagen level variant
Parent terms: is a basement membrane composition phenotype

Genes whose perturbation gives this phenotype (5):
- pat-3 (Integrin beta pat-3): (RNAi) WBPaper00057139
- rap-3 (RAP homolog (vertebrate Rap GTPase family)): (RNAi) WBPaper00057139
- pat-2 (Integrin alpha pat-2): (RNAi) WBPaper00057139
- ina-1 (Integrin alpha ina-1): (RNAi) WBPaper00057139
- C08F8.9 (uncharacterized protein): (RNAi) WBPaper00057139
